phosphatidylcholine floppase activity
Homo sapiens, Gene Ontology annotations

Catalysis of the movement of phosphatidylcholine from the cytosolic to the exoplasmic leaflet of a membrane, using energy from the hydrolysis of ATP.

Identifier: GO:0090554
Synonyms: phosphatidylcholine floppase activity (cytosolic to exoplasmic leaflet)
Parent terms: is a phosphatidylcholine intramembrane carrier activity; is a floppase activity
Aspect: molecular function
Evidence codes: EXP inferred from experiment; IBA biological aspect of ancestor; IDA direct assay; IEA electronic annotation; IMP mutant phenotype

Genes annotated directly (8):
- ABCB1 (ATP binding cassette subfamily B member 1): enables, IDA (part of phospholipid translocation) PMID:8898203; IBA; IEA
- ATP8B2 (ATPase phospholipid transporting 8B2): enables, EXP PMID:25315773; IEA
- ABCG1 (ATP binding cassette subfamily G member 1): enables, IDA PMID:16702602
- ABCA1 (ATP binding cassette subfamily A member 1): enables, IDA PMID:16702602; IDA (part of phospholipid translocation; has input 1,2-dioleoyl-sn-glycero-3-phosphocholine) PMID:24097981; IMP PMID:35974019; IBA; 1 more
- ABCA7 (ATP binding cassette subfamily A member 7): enables, IDA (part of phospholipid translocation; has input 1,2-dioleoyl-sn-glycero-3-phosphocholine) PMID:24097981; IBA; IEA
- ATP8B1 (ATPase phospholipid transporting 8B1): enables, EXP PMID:25315773; IEA
- ATP10A (ATPase phospholipid transporting 10A (putative)): enables, EXP PMID:25947375; EXP PMID:29599178; EXP PMID:30530492; IEA
- ABCB4 (ATP binding cassette subfamily B member 4): enables, IDA PMID:17523162; IMP PMID:24045840; IMP PMID:24806754; IDA PMID:31873305; 4 more
